GOBP_INNATE_IMMUNE_RESPONSE_IN_MUCOSA
Homo sapiens, MSigDB 2026.2.Hs, GO biological process

innate immune response in mucosa

Exact source: GO:0002227

Members (35):
- APOA4 (apolipoprotein A4)
- BPIFB1 (BPI fold containing family B member 1)
- CAMP (cathelicidin antimicrobial peptide)
- CLDN2 (claudin 2)
- DEFA1 (defensin alpha 1)
- DEFA1B (defensin alpha 1B)
- DEFA3 (defensin alpha 3)
- DEFB1 (defensin beta 1)
- FAU (FAU ubiquitin like and ribosomal protein S30 fusion)
- H2BC10 (H2B clustered histone 10)
- H2BC11 (H2B clustered histone 11)
- H2BC12 (H2B clustered histone 12)
- H2BC12L (H2B clustered histone 12 like)
- H2BC13 (H2B clustered histone 13)
- H2BC14 (H2B clustered histone 14)
- H2BC15 (H2B clustered histone 15)
- H2BC17 (H2B clustered histone 17)
- H2BC18 (H2B clustered histone 18)
- H2BC19P (H2B clustered histone 19, pseudogene)
- H2BC21 (H2B clustered histone 21)
- H2BC26 (H2B clustered histone 26)
- H2BC3 (H2B clustered histone 3)
- H2BC4 (H2B clustered histone 4)
- H2BC5 (H2B clustered histone 5)
- H2BC6 (H2B clustered histone 6)
- H2BC7 (H2B clustered histone 7)
- H2BC8 (H2B clustered histone 8)
- H2BC9 (H2B clustered histone 9)
- LTF (lactotransferrin)
- NOS2 (nitric oxide synthase 2)
- PLA2G1B (phospholipase A2 group IB)
- RNASE2 (ribonuclease A family member 2)
- RNASE3 (ribonuclease A family member 3)
- RPL39 (ribosomal protein L39)
- SFTPD (surfactant protein D)
